phagolysosome membrane
Dictyostelium discoideum, Gene Ontology annotations

The lipid bilayer surrounding a phagolysosome.

Identifier: GO:0061474
Parent terms: is a lysosomal membrane; is a phagocytic vesicle membrane; part of phagolysosome
Aspect: cellular component
Evidence codes: IC inferred by curator; IDA direct assay

Genes annotated directly (9):
- rpkA (G-protein-coupled receptor family protein): colocalizes with, IDA PMID:22073313
- DDB_G0276221 (hypothetical protein): located in, IDA PMID:23369714
- dhcA (cytoplasmic dynein heavy chain): located in, IDA PMID:26853472
- DDB_G0292878 (hypothetical protein): colocalizes with, IDA PMID:21606208
- DDB_G0288569 (hypothetical protein): located in, IDA PMID:23369714
- vatB (vacuolar H+ ATPase B subunit): colocalizes with, IDA PMID:21606208
- dicA (cytoplasmic dynein intermediate chain): located in, IC PMID:26853472
- DDB_G0283355 (hypothetical protein): located in, IDA PMID:23369714
- DDB_G0267948 (hypothetical protein): located in, IDA PMID:23369714
